# Whooping Cough Due To Unspecified Organism

Organism: Homo sapiens
Source: Harmonizome dataset DisGeNET Gene-Disease Associations
Set type: disease
Association: gene-disease associations curated from genetic association studies
Measurement: genetic association by data aggregation from genome-wide association and other genetic association studies

Genes (7):
- ACOT7 (acyl-CoA thioesterase 7)
- POTEM (POTE ankyrin domain family member M)
- SERPINA3 (serpin family A member 3)
- ACTG1 (actin gamma 1)
- ACTBL2 (actin beta like 2)
- FHL5 (four and a half LIM domains 5)
- ACTG2 (actin gamma 2, smooth muscle)

Link: https://www.disgenet.org/browser/0/1/0/C0043168
